GO term: saccharopine dehydrogenase (NAD+, L-glutamate-forming) activity
Species: Canis lupus familiaris
Database: Gene Ontology annotations
Description: Catalysis of the reaction: L-saccharopine + H2O + NAD+ = L-glutamate + allysine + H+ + NADH.
Identifier: GO:0047131
Parent terms: is a saccharopine dehydrogenase activity
Aspect: molecular function
Evidence codes: IEA electronic annotation

Genes annotated directly (1):
- AASS (aminoadipate-semialdehyde synthase): enables, IEA
